Organism: Homo sapiens
Source: DSigDB
Evidence: text mining of abstracts

Genes named with it (1):
- F9 (coagulation factor IX): PMID 23636477, 24705477, 21678643, 21752066, 21527535, 21047577

Compound: Idraparinux sodium
